# intracellular pH elevation

Organism: Mus musculus
Source: Gene Ontology annotations
Aspect: biological process
Evidence codes: IEA electronic annotation; IMP mutant phenotype; ISO sequence orthology

Any process that increases the internal pH of a cell, corresponding to a decrease in hydrogen ion concentration.

Genes annotated directly (4):
- Ca2 (carbonic anhydrase 2): involved in, ISO; IEA
- Cftr (CF transmembrane conductance regulator): involved in, IMP PMID:21976599
- Slc26a3 (solute carrier family 26, member 3): involved in, IMP PMID:21976599
- Slc26a6 (solute carrier family 26, member 6): involved in, IMP PMID:21976599

Further genes annotated to more specific terms (7):
Oca2, Slc45a2, Cln3, Slc7a11, Lamp1, Tmem175, Lamp2

Identifier: GO:0051454
Synonyms: cell pH elevation; cellular alkalinization; elevation of cellular pH; intracellular alkalinization; pH elevation in cell
Parent terms: is a regulation of intracellular pH
Child terms with annotated genes: lysosomal lumen pH elevation (7)
